Organism: Homo sapiens
Source: Harmonizome dataset GeneRIF Biological Term Annotations
Set type: biological term
Association: gene-biological term associations from literature-supported statements describing functions of genes
Measurement: association by literature curation

Genes (13):
- FCRL3 (Fc receptor like 3)
- FASLG (Fas ligand)
- FCGR2C (Fc gamma receptor IIc (gene/pseudogene))
- SH2D1A (SH2 domain containing 1A)
- KCNA3 (potassium voltage-gated channel subfamily A member 3)
- FCGR2A (Fc gamma receptor IIa)
- FCGR2B (Fc gamma receptor IIb)
- CD19 (CD19 molecule)
- GATA4 (GATA binding protein 4)
- FCGR3A (Fc gamma receptor IIIa)
- YY1 (YY1 transcription factor)
- TNFSF13B (TNF superfamily member 13b)
- INPP5D (inositol polyphosphate-5-phosphatase D)

Gene set: fcgammariib
